Organism: Macaca mulatta
Source: Gene Ontology annotations
Aspect: biological process
Evidence codes: IEA electronic annotation

Genes annotated directly (1):
- EDNRA (endothelin receptor type A): involved in, IEA

GO term: regulation of protein localization to cell leading edge
Any process that modulates the frequency, rate or extent of protein localization to cell leading edge.
Identifier: GO:1905871
Synonyms: regulation of protein localisation in cell leading edge; regulation of protein localisation to cell leading edge; regulation of protein localization in cell leading edge
Parent terms: is a regulation of protein localization
Regulates: regulates protein localization to cell leading edge
